male breast cancer
Homo sapiens, DISEASES (Jensen lab), experiments channel; confidence from 1 to 5

A breast cancer that occurs in males.

Identifier: DOID:1614
Synonyms: malignant neoplasm of male breast
Parent terms: is a breast cancer; is a Male Breast Neoplasms

Genes annotated directly (6):
- TOX3 (TOX high mobility group box family member 3): confidence 2, TIGA
- CCDC170 (coiled-coil domain containing 170): confidence 1, TIGA
- SYNE1 (spectrin repeat containing nuclear envelope protein 1): confidence 1, TIGA
- ESR1 (estrogen receptor 1): confidence 1, TIGA
- RAD51B (RAD51 paralog B): confidence 2, TIGA
- CCND1 (cyclin D1): confidence 2, TIGA
